# mitochondrial morphology: abnormal (part 1 of 2)

Organism: Saccharomyces cerevisiae S288C
Source: Saccharomyces Genome Database phenotype annotations

The size, shape, or appearance of the mitochondria.

Genes whose perturbation gives this phenotype (231):
- ABF2: null, classical genetics, mitochondrial nucleoids are diffuse and irregularly sized PMID:21282901; null, classical genetics, YPD, reduction in the length of the mitochondrial network; increase in the number of mitochondrial ends a PMID:37850632
- ACT1: conditional, classical genetics, elevated temperature (37°C) PMID:16221887; conditional, classical genetics, permissive temperature (24°C), abnormal morphology observed at both permissive (24 deg C) and elevated (37 deg C) temperatures PMID:16221887; reduction of function, classical genetics PMID:22753406
- AEP1: null, systematic mutation set, morphology is somewhat affected; a fraction of cells exhibit wild-type mitochondrial morphology PMID:11907266
- AEP2: null, systematic mutation set, morphology is somewhat affected; a fraction of cells exhibit wild-type mitochondrial morphology PMID:11907266
- AFG3: null, systematic mutation set, morphology is somewhat affected; a fraction of cells exhibit wild-type mitochondrial morphology PMID:11907266; null, classical genetics, mitochondrial network partially compromised; proportion of cells with depolarized mitochondria highe PMID:30301782; null, homozygous diploid PMID:31082499
- AFT1: null, classical genetics, fragmented mitochondria PMID:27402848
- AFT2: null, classical genetics, fragmented mitochondria PMID:27402848
- AIM25: null, classical genetics, slight increase in the frequency of filamentous mitochondria in both log and stationary phase; suppr PMID:27922823
- ALO1: null, classical genetics, ~50% of mutant cells contain short, stumpy mitochondria that often form small ring-like structures,  PMID:39775849
- ARG82: null, systematic mutation set, morphology is severely affected; no cells with wild-type mitochondrial morphology are observed in th PMID:11907266
- ARP2: conditional, classical genetics, elevated temperature (37°C), aggregated mitochondria PMID:11248049
- ATG44: null, classical genetics, mitochondrial protrusions were formed in atg44-Δ cells upon mitophagy induction dependent on mitopha PMID:37192628; null, classical genetics, net-like morphology PMID:37540145; reduction of function, classical genetics, net-like morphology PMID:37540145; 4 more
- ATP11: null, systematic mutation set, morphology is somewhat affected; a fraction of cells exhibit wild-type mitochondrial morphology PMID:11907266
- ATP12: null, systematic mutation set, morphology is somewhat affected; a fraction of cells exhibit wild-type mitochondrial morphology PMID:11907266
- ATP14: repressible, classical genetics, abnormal cristae form parallel sheets across the mitochondrion PMID:18252710
- ATP15: null, systematic mutation set, morphology is somewhat affected; a fraction of cells exhibit wild-type mitochondrial morphology PMID:11907266
- ATP17: null, systematic mutation set, morphology is somewhat affected; a fraction of cells exhibit wild-type mitochondrial morphology PMID:11907266
- ATP2: null, systematic mutation set, morphology is somewhat affected; a fraction of cells exhibit wild-type mitochondrial morphology PMID:11907266
- ATP20: repressible, classical genetics PMID:15262977; null, classical genetics, abnormal cristae and crista junctions PMID:19528297; null, classical genetics PMID:11823415; 1 more
- ATP22: null, systematic mutation set, morphology is somewhat affected; a fraction of cells exhibit wild-type mitochondrial morphology PMID:11907266
- ATP4: null, systematic mutation set, morphology is somewhat affected; a fraction of cells exhibit wild-type mitochondrial morphology PMID:11907266; null, classical genetics PMID:11823415
- ATP5: null, systematic mutation set, morphology is somewhat affected; a fraction of cells exhibit wild-type mitochondrial morphology PMID:11907266
- ATP6: reduction of function, classical genetics, elevated temperature (36°C), Aberrant mitochondrial structures; also exhibit features typical of increased autophagic activity, s PMID:22789932
- ATP7: null, systematic mutation set, morphology is somewhat affected; a fraction of cells exhibit wild-type mitochondrial morphology PMID:11907266
- AVT1: null, homozygous diploid, accelerated onset of age-induced changes in mitochondrial morphology and dysfunction PMID:23172144; overexpression, homozygous diploid, delayed onset of aging-associated alterations in mitochondrial morphology and dysfunction PMID:23172144
- BCY1 (cAMP-dependent protein kinase regulatory subunit BCY1): null, classical genetics, slight but significant increase in mitochondrial elongation and mitochondrial volume PMID:33253187; reduction of function, classical genetics, slight but significant increase in mitochondrial elongation and mitochondrial volume when a NuA4-dep PMID:33253187; unspecified, classical genetics, slight but significant increase in mitochondrial elongation and mitochondrial volume when a NuA4-dep PMID:33253187
- CCM1: null, systematic mutation set, morphology is somewhat affected; a fraction of cells exhibit wild-type mitochondrial morphology PMID:11907266; null, classical genetics, Type III porcine gastric mucin (0.5%), increased fission and biogenesis, based on CIT1-RFP fluorescence, when grown on media containing muc PMID:34849793
- CDC48: reduction of function, classical genetics, mitochondria are enlarged; Cdc48-S565G cells frequently demonstrate chromatin condensation, nuclear  PMID:16822868; reduction of function, classical genetics, severe mitochondrial aggregation PMID:22580068
- CDC73: null, systematic mutation set, morphology is somewhat affected; a fraction of cells exhibit wild-type mitochondrial morphology; mut PMID:11907266
- CIN4: null, systematic mutation set, morphology is somewhat affected; a fraction of cells exhibit wild-type mitochondrial morphology PMID:11907266
- CIT2: null, classical genetics, percentage of cells with tubular mitochondria is reduced from ~63% in wt cells to 50% in the null mu PMID:38669296
- CLD1: null, classical genetics, fragmented mitochondria PMID:27402848; null, classical genetics, microaerobic conditions, aberrant morphology in the null mutant cultured under microaerobic conditions including swollen and  PMID:39038656
- CLN3: null, homozygous diploid, mitochondrial morphology is similar to wt, but there is a large increase in the quantity of function PMID:31960994
- CLU1 (translation initiation factor 3 subunit CLU1): null, classical genetics, in clu1Delta cells, the mitochondrial reticulum, which is normally highly branched, was condensed to PMID:9601101; null, systematic mutation set, morphology is somewhat affected; a fraction of cells exhibit wild-type mitochondrial morphology; mut PMID:11907266
- CQD1: overexpression, classical genetics, massively distorted mitochondrial membrane architecture; mitochondria are often aggregated in huge s PMID:37073556; overexpression, classical genetics, distorted mitochondrial morphology; increased generation of mitochondria-ER clusters PMID:37073556
- CQD2: overexpression, classical genetics, a percentage of cells contain an altered tubular mitochondrial network with shortened, condensed or  PMID:23781023; overexpression, classical genetics, distorted mitochondrial morphology; increased generation of mitochondria-ER clusters PMID:37073556
- CRD1: null, classical genetics, mitochondria are fragmented PMID:26482708; null, classical genetics, fragmented mitochondria PMID:27402848; null, classical genetics, altered inner membrane architecture including stacked, lamellar cristae PMID:29733859
- CTP1: null, classical genetics, percentage of cells with tubular mitochondria is reduced from ~58% in wt cells to 38% in the null mu PMID:38669296
- CYM1: null, classical genetics PMID:15606766
- CYT1: null, systematic mutation set, morphology is somewhat affected; a fraction of cells exhibit wild-type mitochondrial morphology PMID:11907266
- DDL1: null, classical genetics, fragmented mitochondria PMID:27402848; null, classical genetics, aerobic conditions, fragmented mitochondrial structures in the null mutant cultured under aerobic conditions; fragmentat PMID:39038656
- DIA4: null, systematic mutation set, morphology is somewhat affected; a fraction of cells exhibit wild-type mitochondrial morphology PMID:11907266
- DNM1: null, classical genetics, mitochondrial membranes collapse into a planar net of interconnected tubules with fewer branches in  PMID:10559943; null, classical genetics, ~90% of null mutant cells display a single highly branched mitochondrial network; ~10% display a sin PMID:10562274; overexpression, classical genetics, increased percentage of cells containing partially fragmented mitochondrial membranes PMID:11553714; 17 more
- DSS1: null, systematic mutation set, morphology is somewhat affected; a fraction of cells exhibit wild-type mitochondrial morphology PMID:11907266; null, homozygous diploid PMID:31082499
- EAF1: null, classical genetics, hyperelongated mitochondria with increased branching; 3-fold increase in mitochondrial volume or 1.7 PMID:33253187
- EMI1: null, classical genetics, short mitochondrial tubules of irregular shape PMID:19703468
- ERG24: null, systematic mutation set, morphology is somewhat affected; a fraction of cells exhibit wild-type mitochondrial morphology; mut PMID:11907266
- ERG28: null, systematic mutation set, morphology is somewhat affected; a fraction of cells exhibit wild-type mitochondrial morphology; mut PMID:11907266
- ERG6: null, systematic mutation set, morphology is somewhat affected; a fraction of cells exhibit wild-type mitochondrial morphology; mut PMID:11907266
- EUG1: null, systematic mutation set, morphology is somewhat affected; a fraction of cells exhibit wild-type mitochondrial morphology PMID:11907266
- EXO5: null, systematic mutation set, morphology is somewhat affected; a fraction of cells exhibit wild-type mitochondrial morphology PMID:11907266
- FIS1: null, systematic mutation set, morphology is severely affected; no cells with wild-type mitochondrial morphology are observed in th PMID:11907266; reduction of function, classical genetics, defective mitochondrial fission PMID:17998537; null, classical genetics, cells form large net-like and collapsed mitochondria contrasting with wt cells that possess a dynami PMID:37068581; 1 more
- FMP30: null, classical genetics, fragmented mitochondria PMID:21306442
- FMP32: null, classical genetics, permissive temperature (28°C), mitochondria are fragmented PMID:25565209
- FUN14: null, classical genetics, subtle alterations in the branched tubular network resulting in shortened, thickened and less branch PMID:27226123; overexpression, classical genetics, partially fragmented mitochondria in some cells PMID:27226123
- FZO1: conditional, classical genetics, elevated temperature (37°C), mitochondrial networks fragment into many small, uniformly distributed, mitochondrial compartments i PMID:9786948; null, classical genetics, contain spherical or slightly elongated mitochondrial structures localized to the cortex but not eve PMID:9786948; null, classical genetics, null mutants contain 1-5 spherical or slightly elongated mitochondrial structures localized to the c PMID:9786948; 20 more
- GCN5: null, classical genetics, collapsed and fragmented mitochondrial network; suppressed by ergosterol supplementation or by delet PMID:40725162
- GEF1: null, classical genetics, fragmented, disorganized and disrupted PMID:17662057
- GEM1: null, classical genetics, large, globular mitochondria observed, as well as grape-like clusters and collapsed mitochondria PMID:15479738; null, classical genetics, ERMES complexes are fewer in number and larger than in wild type PMID:21825164
- GEP3: null, systematic mutation set, morphology is somewhat affected; a fraction of cells exhibit wild-type mitochondrial morphology PMID:11907266
- GEP4: null, classical genetics, fragmented mitochondria PMID:27402848
- GEP5: null, systematic mutation set, morphology is somewhat affected; a fraction of cells exhibit wild-type mitochondrial morphology PMID:11907266
- GET1: null, systematic mutation set, morphology is severely affected; no cells with wild-type mitochondrial morphology are observed in th PMID:11907266; null, classical genetics, class 2, clumped/tubular, intermediate morphology in which mitochondria have partially collapsed int PMID:24821790
- GET2: null, systematic mutation set, morphology is somewhat affected; a fraction of cells exhibit wild-type mitochondrial morphology; mut PMID:11907266; null, classical genetics, class 2, clumped/tubular, intermediate morphology in which mitochondria have partially collapsed int PMID:24821790
- GET3: null, classical genetics, class 2, clumped/tubular, intermediate morphology in which mitochondria have partially collapsed int PMID:24821790
- GLO3: null, systematic mutation set, morphology is somewhat affected; a fraction of cells exhibit wild-type mitochondrial morphology PMID:11907266
- HAP1: overexpression, classical genetics, larger and more developed mitochondrial network relative to control PMID:29468124
- HAP2: null, classical genetics, stationary, null mutant exhibits globular mitochondria in contrast to fragmented mitochondria in wt stationary p PMID:39614383
- HER2: null, systematic mutation set, morphology is somewhat affected; a fraction of cells exhibit wild-type mitochondrial morphology PMID:11907266
- HSP60: reduction of function, classical genetics, mtDNA nucleoids have aberrant morphology; mtDNA transmission to daughter cells is defective PMID:14597775
- HSP82: unspecified, classical genetics, fragmented or single globular and fewer mitochondria in both log phase and during the diauxic shift, PMID:37068581
- IFM1: null, systematic mutation set, morphology is somewhat affected; a fraction of cells exhibit wild-type mitochondrial morphology PMID:11907266
- IMI1: null, classical genetics PMID:26091838
- IRC19: null, systematic mutation set, morphology is somewhat affected; a fraction of cells exhibit wild-type mitochondrial morphology PMID:11907266
- ISC1: null, classical genetics, mitochondria are aggregated and do not change in response to acetic acid treatment PMID:23226203
- JSN1: null, classical genetics, increased mitochondrial fragmentation and aggregation; 83% of cells versus 17% in wt PMID:16107558
- KCS1: null, systematic mutation set, morphology is somewhat affected; a fraction of cells exhibit wild-type mitochondrial morphology; mut PMID:11907266
- LAG1: null, classical genetics, mitochondria are aggregated and do not change in response to acetic acid treatment PMID:23226203
- MAC1 (Mac1p): null, systematic mutation set, morphology is somewhat affected; a fraction of cells exhibit wild-type mitochondrial morphology PMID:11907266
- MBP1 (transcription factor MBP1): null, systematic mutation set, morphology is somewhat affected; a fraction of cells exhibit wild-type mitochondrial morphology PMID:11907266
- MDM1: conditional, classical genetics, elevated temperature (37°C) PMID:1378448; conditional, classical genetics, elevated temperature (37°C), mitochondria are fragmented and beadlike compared to the long snakelike structures observed in wt ce PMID:2202739
- MDM10: conditional, classical genetics, elevated temperature (37°C), single giant spherical mitochondria observed in almost all mutant cells at both 23°C and 37°C, and g PMID:8089171; null, classical genetics, permissive temperature (23°C), large spherical mitochondria observed in almost all mutant cells at both 23°C and 37°C PMID:8089171; repressible, classical genetics, after repression of GAL10 promoter driven MDM10, mitochondria initially appear as snakelike structur PMID:8089171; 4 more
- MDM12: null, systematic mutation set, morphology is severely affected; no cells with wild-type mitochondrial morphology are observed in th PMID:11907266; null, classical genetics, mitochondria are rounded and enlarged PMID:19556461
- MDM20: null, systematic mutation set, morphology is somewhat affected; a fraction of cells exhibit wild-type mitochondrial morphology; mut PMID:11907266
- MDM30 (SCF ubiquitin ligase complex subunit MDM30): null, systematic mutation set, morphology is severely affected; no cells with wild-type mitochondrial morphology are observed in th PMID:11907266; null, classical genetics PMID:16735578; null, classical genetics PMID:16790496; 1 more
- MDM31: null, systematic mutation set, morphology is severely affected; no cells with wild-type mitochondrial morphology are observed in th PMID:11907266; null, classical genetics PMID:15631992; null, classical genetics, Enlarged, spherical mitochondria observed; nigericin restores mitochondria to branched reticulum PMID:16020778
- MDM32: null, systematic mutation set, morphology is severely affected; no cells with wild-type mitochondrial morphology are observed in th PMID:11907266; null, classical genetics PMID:15631992; null, classical genetics, Enlarged, spherical mitochondria observed; nigericin restores mitochondria to branched reticulum PMID:16020778; 1 more
- MDM34: null, systematic mutation set, morphology is severely affected; no cells with wild-type mitochondrial morphology are observed in th PMID:11907266; null, classical genetics, mitochondria are rounded and enlarged PMID:19556461
- MDM35: null, systematic mutation set, morphology is severely affected; no cells with wild-type mitochondrial morphology are observed in th PMID:11907266; null, classical genetics, swollen spherical mitochondria PMID:19703468
- MDM36: null, systematic mutation set, morphology is severely affected; no cells with wild-type mitochondrial morphology are observed in th PMID:11907266; null, classical genetics, fermentable and non-fermentable carbons sources, appear as large interconnected structures in restricted areas of the cell with some (10%) cells form PMID:20505073
- MDM38: null, systematic mutation set, morphology is severely affected; no cells with wild-type mitochondrial morphology are observed in th PMID:11907266; null, classical genetics, mitochondria are fragmented PMID:20197279
- MDV1: null, systematic mutation set, morphology is severely affected; no cells with wild-type mitochondrial morphology are observed in th PMID:11907266; dominant negative, classical genetics, large increase in mitochondrial net-like structures, and reduction in branched reticular structures; PMID:16272155; dominant negative, classical genetics, large increase in mitochondrial net-like structures, and reduction in branched reticular structures PMID:16272155; 3 more
- MEF1: null, systematic mutation set, morphology is somewhat affected; a fraction of cells exhibit wild-type mitochondrial morphology PMID:11907266
- MEF2: null, classical genetics, aggregated mitochondria PMID:21414316
- MFB1: null, classical genetics PMID:16790494
- MGM1 (dynamin-related GTPase MGM1): null, classical genetics, mitochondria are round and cristae are unfolded PMID:15125685; null, systematic mutation set, morphology is severely affected; no cells with wild-type mitochondrial morphology are observed in th PMID:11907266; null, classical genetics, fragmented mitochondria PMID:12901865; 5 more
- MGM101: null, systematic mutation set, morphology is somewhat affected; a fraction of cells exhibit wild-type mitochondrial morphology PMID:11907266
- MHR1: null, systematic mutation set, morphology is somewhat affected; a fraction of cells exhibit wild-type mitochondrial morphology PMID:11907266
- MIC10: null, classical genetics, most cells exhibit lamellar stacks of cristae not connected to the inner boundary membrane, and cris PMID:21944719; null, classical genetics, at least 70% of cells accumulate aberrant lamellar membrane sheets within mitochondria; cristae are  PMID:21987634; null, classical genetics, absent crista junctions, accumulation of internal cristae stacks, increased number of crista rims PMID:22009199; 1 more
- MIC12: null, classical genetics, many cells exhibit lamellar stacks of cristae not connected to the inner boundary membrane, and the  PMID:21944719; null, classical genetics, about 30% of cells accumulate aberrant lamellar membrane sheets within mitochondria PMID:21987634; null, classical genetics, reduced number of crista junctions and accumulation of internal cristae stacks PMID:22009199
- MIC19: null, classical genetics, many cells exhibit lamellar stacks of cristae not connected to the inner boundary membrane, and the  PMID:21944719; null, classical genetics, at least 70% of cells accumulate aberrant lamellar membrane sheets within mitochondria; cristae are  PMID:21987634; null, classical genetics, reduced number of crista junctions and aberrantly shaped cristae PMID:22009199
- MIC26: null, classical genetics, about 50% of cells accumulate aberrant lamellar membrane sheets within mitochondria PMID:21987634; null, classical genetics, reduced number of crista junctions and accumulation of internal cristae stacks PMID:22009199
- MIC27: null, classical genetics, many cells exhibit lamellar stacks of cristae not connected to the inner boundary membrane, and the  PMID:21944719; null, classical genetics, at least 70% of cells accumulate aberrant lamellar membrane sheets within mitochondria; cristae are  PMID:21987634; null, classical genetics, reduced number of crista junctions and accumulation of internal cristae stacks PMID:22009199
- MIC60: null, classical genetics, large spherical mitochondria mostly located at cell periphery PMID:19528297; overexpression, classical genetics, number of crista junctions increased 2- to 3-fold; branching of crista increased 17-fold PMID:19528297; repressible, classical genetics, progressive decrease in number of crista junctions and branches PMID:19528297; 9 more
- MIG2: null, classical genetics, assayed after transfer from high to low glucose-containing m, contains a fragmented network of mitochondrial tubules in low glucose conditions PMID:22353369
- MIM2: null, classical genetics, mitochondria are fragmented and aggregated PMID:22467864
- MIP1: null, classical genetics, mitochondrial diameter is reduced; almost no normal cristae are present and contain altered inner-me PMID:37679564
- MIR1: null, classical genetics, cristae are underdeveloped PMID:2170848
- MLS1: null, classical genetics, percentage of cells with tubular mitochondria is reduced from 75% in wt cells to 40% in the null mut PMID:38669296
- MMM1: conditional, homozygous diploid, non-fermentable carbon source | elevated temperature (37°C), elongated mitochondria with thread-like shape at the permissive temperature rapidly collapse into la PMID:8089172; conditional, classical genetics, elevated temperature (37°C), drastically altered inner membrane morphology; collapsed inner membranes form stacks of membrane she PMID:11266455; null, systematic mutation set, morphology is severely affected; no cells with wild-type mitochondrial morphology are observed in th PMID:11907266; 4 more
- MOT2: null, systematic mutation set, morphology is severely affected; no cells with wild-type mitochondrial morphology are observed in th PMID:11907266
- MRF1 (Mrf1p): null, systematic mutation set, morphology is somewhat affected; a fraction of cells exhibit wild-type mitochondrial morphology PMID:11907266
- MRH4: null, systematic mutation set, morphology is somewhat affected; a fraction of cells exhibit wild-type mitochondrial morphology; mut PMID:11907266
- MRP10: null, classical genetics, short mitochondrial tubules of irregular shape PMID:19703468
- MRP17: null, systematic mutation set, morphology is somewhat affected; a fraction of cells exhibit wild-type mitochondrial morphology PMID:11907266
- MRP20: null, systematic mutation set, morphology is somewhat affected; a fraction of cells exhibit wild-type mitochondrial morphology PMID:11907266
- MRP51: null, systematic mutation set, morphology is somewhat affected; a fraction of cells exhibit wild-type mitochondrial morphology PMID:11907266
- MRPL11: null, systematic mutation set, morphology is somewhat affected; a fraction of cells exhibit wild-type mitochondrial morphology PMID:11907266
- MRPL16: null, systematic mutation set, morphology is somewhat affected; a fraction of cells exhibit wild-type mitochondrial morphology PMID:11907266

Child terms with annotated genes: mitochondrial morphology: abnormal (doxycycline) (119); mitochondrial morphology: abnormal (latrunculin A) (3); mitochondrial morphology: abnormal (amiodarone) (1); mitochondrial morphology: abnormal (ethanol) (1); mitochondrial morphology: abnormal (glucose) (1); mitochondrial morphology: abnormal (glycerol) (1); mitochondrial morphology: abnormal (4-oxopentanoic acid) (1); mitochondrial morphology: abnormal (ethanol | glucose) (1); mitochondrial morphology: abnormal (catechol) (1)
